Organism: Homo sapiens
Source: DISEASES (Jensen lab), knowledge channel; confidence from 1 to 5

Genes annotated directly: confidence 5, MedlinePlus (7):
ANKRD11, BRD4, HDAC8, NIPBL, RAD21, SMC1A, SMC3

Term: Cornelia de Lange syndrome
A syndrome that is characterized by slow growth before and after birth, intellectual disability that is usually severe to profound, skeletal abnormalities involving the arms and hands, and distinctive facial features.
Identifier: DOID:11725
Synonyms: BDLS; Brachmann De Lange syndrome; CDL; CDLS; de Lange's syndrome; de Lange syndrome
Parent terms: is a monogenic disease; is a chromosomal disease; is a intellectual disability; is a syndrome; is a Multiple Abnormalities
